CCR4-NOT core complex
Danio rerio, Gene Ontology annotations

The core of the CCR4-NOT complex. In Saccharomyces the CCR4-NOT core complex comprises Ccr4p, Caf1p, Caf40p, Caf130p, Not1p, Not2p, Not3p, Not4p, and Not5p.

Identifier: GO:0030015
Parent terms: is a intracellular protein-containing complex; part of CCR4-NOT complex
Aspect: cellular component
Evidence codes: IBA biological aspect of ancestor; IEA electronic annotation

Genes annotated directly (5):
- cnot1 (CCR4-NOT transcription complex, subunit 1): part of, IEA; IBA
- cnot2 (CCR4-NOT transcription complex, subunit 2): part of, IEA; IBA
- cnot3a (CCR4-NOT transcription complex, subunit 3a): part of, IEA; IBA
- cnot7 (CCR4-NOT transcription complex, subunit 7): part of, IBA
- cnot9 (CCR4-NOT transcription complex subunit 9): part of, IBA
